cellular response to molecule of fungal origin
Gallus gallus, Gene Ontology annotations

Any process that results in a change in state or activity of a cell (in terms of movement, secretion, enzyme production, gene expression, etc.) as a result of a stimulus by molecules of fungal origin such as chito-octamer oligosaccharide.

Identifier: GO:0071226
Synonyms: cellular response to fungus associated molecule
Parent terms: is a response to molecule of fungal origin; is a cellular response to biotic stimulus
Aspect: biological process
Evidence codes: ISS sequence or structural similarity

Genes annotated directly (1):
- SYK (spleen associated tyrosine kinase): involved in, ISS
